# Jga, Kidney

Organism: Mus musculus
Source: singleCellBase
Tissue: Kidney

Markers, PMID 32673289 (2):
Ren1, Slit3

Papers: Fluid-electrolyte homeostasis requires histone deacetylase function
